Organism: Mus musculus
Source: miEAA, GO Annotations indirect mature

microRNAs (11):
mmu-let-7b-5p, mmu-let-7e-5p, mmu-miR-181a-5p, mmu-miR-203-3p, mmu-miR-212-5p, mmu-miR-3108-5p, mmu-miR-337-3p, mmu-miR-338-5p, mmu-miR-706, mmu-miR-758-3p, mmu-miR-9-5p

microRNA set: clathrin-dependent extracellular exosome endocytosis (GO:1990771)
